inferior mesenteric vein
Homo sapiens, Harmonizome dataset TISSUES Text-mining Tissue Protein Expression Evidence Scores

The inferior (lower) mesenteric vein empties into the splenic vein. (BRENDA Tissue and Enzyme Source Ontology, BTO_0002782)

Set type: tissue
Association: protein-tissue associations from automated text-mining of biomedical literature
Measurement: association by text-mining

Genes (28):
AAAS, TCEA1, KRT20, PHB1, NCOA1, APOA2, PGRMC1, UGT1A3, UGT1A7, UGT1A10, APOLD1, UGT1A8, UGT1A5, UGT1A4, UGT1A9, LDLR, UGT1A1, COG2, MMP7, F5, NPY, PROS1, MMP2, F2, F7,
TIMP2, CALCA, TAC1
